Organism: Danio rerio
Source: Gene Ontology annotations
Aspect: biological process
Evidence codes: IMP mutant phenotype

Genes annotated directly (1):
- lsm7 (LSM7 homolog, U6 small nuclear RNA and mRNA degradation associated): acts upstream of or within, IMP PMID:35047835

GO term: regulation of oligodendrocyte apoptotic process
Any process that modulates the frequency, rate or extent of oligodendrocyte apoptotic process.
Identifier: GO:1900141
Parent terms: is a regulation of glial cell apoptotic process
Regulates: regulates oligodendrocyte apoptotic process
